Nucleoprotein (N)
Therapeutic Target Database, clinical trial target

Gene: N
Synonyms: N; Nucleocapsid protein; NC; Protein N
Function: Packages the positive strand viral genome RNA into a helical ribonucleocapsid (RNP) and plays a fundamental role during virion assembly through its interactions with the viral genome and membrane protein M (PubMed:33264373). Plays an important role in enhancing the efficiency of subgenomic viral RNA transcription as well as viral replication. {ECO:0000269|PubMed:32974389, ECO:0000269|PubMed:33264373}.; May block host chemokine function in vivo, facilitating viral replication and transmission (PubMed:35921414). Acts by being secreted into the extracellular space where it competes to host chemokines for binding to host glycosaminoglycans (GAG) (PubMed:35921414). {ECO:0000269|PubMed:35921414}.; May induce inflammasome responses in cultured cells and mice. Acts by interacting with host NLRP3 to facilitate inflammasome assembly, which induces cytokine release that may play a role in COVID lung injury. {ECO:0000269|PubMed:34341353}.

Drugs by highest clinical status
Phase 1: PF-07923567
